retinal dehydrogenase (NAD+) activity
Gallus gallus, Gene Ontology annotations

Catalysis of the reaction: retinal + NAD+ + H2O = retinoate + NADH. Acts on both 11-trans and 13-cis forms of retinal.

Identifier: GO:0001758
Parent terms: is a aldehyde dehydrogenase (NAD+) activity
Aspect: molecular function
Evidence codes: IEA electronic annotation; ISS sequence or structural similarity

Genes annotated directly (5):
- ALDH1A1 (aldehyde dehydrogenase 1 family member A1): enables, IEA; ISS
- ALDH1A2 (aldehyde dehydrogenase 1 family member A2): enables, IEA; ISS
- ALDH1A3 (aldehyde dehydrogenase 1 family member A3): enables, IEA
- ALDH1L2 (aldehyde dehydrogenase 1 family member L2): enables, IEA
- ALDH2 (aldehyde dehydrogenase 2 family member): enables, IEA
